Organism: Danio rerio
Source: Gene Ontology annotations
Aspect: biological process
Evidence codes: IDA direct assay

Genes annotated directly (1):
- adcy5 (adenylate cyclase 5): acts upstream of or within, IDA PMID:19571131

Further genes annotated to more specific terms (17):
- errfi1b (ERBB receptor feedback inhibitor 1b)
- mrnip (MRN complex interacting protein)
- nanos3 (nanos homolog 3)
- rtraf (RNA transcription, translation and transport factor)
- zgpat (zinc finger, CCCH-type with G patch domain)
- axin1 (axin 1)
- gper1 (G protein-coupled estrogen receptor 1)
- ptpra (protein tyrosine phosphatase receptor type A)
- zfyve28 (zinc finger, FYVE domain containing 28)
- yes1 (YES proto-oncogene 1, Src family tyrosine kinase)
- mad2l2 (mitotic arrest deficient 2 like 2)
- wnt11f2 (wnt 11, family member 2)
- prrc1 (proline-rich coiled-coil 1)
- fyna (FYN proto-oncogene, Src family tyrosine kinase a)
- fynb (FYN proto-oncogene, Src family tyrosine kinase b)
- brat1 (BRCA1 associated ATM activator 1)
- aida (axin interactor, dorsalization associated)

GO term: regulation of protein phosphorylation
Any process that modulates the frequency, rate or extent of addition of phosphate groups into an amino acid in a protein.
Identifier: GO:0001932
Synonyms: regulation of protein amino acid phosphorylation
Parent terms: is a regulation of protein modification process; is a regulation of phosphorylation
Regulates: regulates protein phosphorylation
Child terms with annotated genes: negative regulation of protein phosphorylation (6); positive regulation of protein phosphorylation (6); regulation of peptidyl-serine phosphorylation (1); regulation of protein kinase activity (13); regulation of peptidyl-tyrosine phosphorylation (3)
